# TG(22:1(13Z)/20:3n6/20:3n6)

Organism: Homo sapiens
Source: Harmonizome dataset HMDB Metabolites of Enzymes
Set type: metabolite
Association: protein-metabolite associations by manual literature curation
Measurement: association by literature curation

Genes (34):
- LIPA (lipase A, lysosomal acid type)
- PNLIPRP1 (pancreatic lipase related protein 1)
- PNPLA4 (patatin like domain 4, phospholipase and triacylglycerol lipase)
- LIPC (lipase C, hepatic type)
- PLB1 (phospholipase B1)
- MTTP (microsomal triglyceride transfer protein)
- PNLIPRP2 (pancreatic lipase related protein 2 (gene/pseudogene))
- CES1 (carboxylesterase 1)
- CPT2 (carnitine palmitoyltransferase 2)
- MOGAT1 (monoacylglycerol O-acyltransferase 1)
- APOA5 (apolipoprotein A5)
- LIPG (lipase G, endothelial type)
- DGAT2 (diacylglycerol O-acyltransferase 2)
- MOGAT3 (monoacylglycerol O-acyltransferase 3)
- MGLL (monoglyceride lipase)
- DGAT1 (diacylglycerol O-acyltransferase 1)
- CPT1A (carnitine palmitoyltransferase 1A)
- APOA1 (apolipoprotein A1)
- CPT1B (carnitine palmitoyltransferase 1B)
- CD36 (CD36 molecule (CD36 blood group))
- APOE (apolipoprotein E)
- APOB (apolipoprotein B)
- LIPF (lipase F, gastric type)
- LIPE (lipase E, hormone sensitive type)
- APOA4 (apolipoprotein A4)
- PNLIP (pancreatic lipase)
- SLC27A1 (solute carrier family 27 member 1)
- PNPLA3 (patatin like domain 3, 1-acylglycerol-3-phosphate O-acyltransferase)
- APOC3 (apolipoprotein C3)
- P4HB (prolyl 4-hydroxylase subunit beta)
- MOGAT2 (monoacylglycerol O-acyltransferase 2)
- CETP (cholesteryl ester transfer protein)
- CEL (carboxyl ester lipase)
- LPL (lipoprotein lipase)

Link: http://www.hmdb.ca/metabolites/HMDB51719
